# cholesteatoma

Organism: Homo sapiens
Source: Alliance of Genome Resources disease annotations
Evidence codes: IEP expression pattern

A keratosis that is characterized by keratinizing squamous epithelium located in middle ear and/or mastoid, subepithelial connective tissue and by the progressive accumulation of keratin debris with or without surrounding inflammatory reaction.

Associated genes (11):
- CDKN1A (cyclin dependent kinase inhibitor 1A): marker, IEP PMID:23324739
- EREG (epiregulin): marker, IEP PMID:24256036
- HGF (hepatocyte growth factor): marker, IEP PMID:15267172
- IL1A (interleukin 1 alpha): marker, IEP PMID:1384343
- IL1B (interleukin 1 beta): marker, IEP PMID:8725537; IEP PMID:1384343
- MMP2 (matrix metallopeptidase 2): marker, IEP PMID:19484988
- MMP9 (matrix metallopeptidase 9): marker, IEP PMID:19484988
- STAT4 (signal transducer and activator of transcription 4): marker, IEP PMID:24321752
- TLR2 (toll like receptor 2): marker, IEP PMID:22883581
- TLR4 (toll like receptor 4): marker, IEP PMID:22883581
- VEGFA (vascular endothelial growth factor A): marker, IEP PMID:15267172

Further genes annotated to more specific terms (10):
- RELA (RELA proto-oncogene, NF-kB subunit)
- IL6 (interleukin 6)
- IL2 (interleukin 2)
- TP53 (tumor protein p53)
- TNF (tumor necrosis factor)
- IL1R1 (interleukin 1 receptor type 1)
- MMP1 (matrix metallopeptidase 1)
- FGF2 (fibroblast growth factor 2)
- ICAM1 (intercellular adhesion molecule 1)
- HIF1A (hypoxia inducible factor 1 subunit alpha)

Identifier: DOID:869
Synonyms: cholesteatomas
Parent terms: is a keratosis
Child terms with annotated genes: cholesteatoma of middle ear (17)
